# question mark ears, isolated

Organism: Homo sapiens
Source: GenCC gene-disease validity submissions

Genes (1):
- EDN1 (endothelin 1): limited (autosomal dominant, Labcorp Genetics (formerly Invitae)) PMID:8152482 PMID:24268655; strong (autosomal dominant, G2P) PMID:24268655

Identifier: MONDO:0013013
